cortical microtubule organization
Rattus norvegicus, Gene Ontology annotations

A process that is carried out at the cellular level which results in the assembly, arrangement of constituent parts, or disassembly of structures formed of microtubules and associated proteins in the cell cortex, i.e. just beneath the plasma membrane of a cell.

Identifier: GO:0043622
Synonyms: cortical microtubule cytoskeleton organization; cortical microtubule organisation
Parent terms: is a cortical cytoskeleton organization; is a cytoplasmic microtubule organization
Aspect: biological process
Evidence codes: IDA direct assay; IEA electronic annotation; ISO sequence orthology

Genes annotated directly (1):
- Trpv4 (transient receptor potential cation channel, subfamily V, member 4): involved in, IDA PMID:20657843

Genes annotated directly: involved in, IEA; ISO (4):
Kif21a Pafah1b1 Ppfia1 Ppfibp1

Genes annotated directly: involved in, ISO (4):
- Dlg1 (discs large MAGUK scaffold protein 1)
- Ezr (ezrin)
- Kank1 (KN motif and ankyrin repeat domains 1)
- Tln1 (talin 1)
